# OCA2 (OCA2 melanosomal transmembrane protein) (part 3 of 3)

Organism: Homo sapiens
Source: TFLink, small- and large-scale evidence

Targets, continued:
FGD4, CDV3, EPB41L4B, RMND5B, NXPE4, FAM47E, PPIB, MT1H, SNX10, ZFPL1, ARMC2, H2AC20, MCEE, PTBP3, DENND2B, KIF3B, USP8, TDRD15, ZNF654, FAM24B, ADAM10, ALDH1B1, SUMF1, NAA16, ZNF367,
SNRPA, ADGRB1, SIRT1, THNSL1, SOCS4, KCNQ3, ZNF165, RBAK, MNT, ACVRL1, ZNF682, CDCA7L, DECR1, COQ10B, PUM3, KCTD2, SLC10A6, RBM38, AHSA1, LARP1, AIDA, ANP32B, MTHFD1, TMEM184B, DUSP6,
MEGF8, SLC9D1, IGSF6, TMF1, RABGEF1, COTL1, PEX6, RAG1, EFHD1, AREG, POLK, NCAPD2, TMEM33, TIAL1, USP3, WWOX, OGFOD3, FRYL, ZNF558, PPID, DHX36, RPL10A, SAV1, POLR1E, PRKCB,
PRKAR1A, G3BP2, FASTKD1, P4HA1, TRIB3, ZMYM4, IL27RA, RPS6, ARHGAP40, RNF44, LEO1, SORT1, ZMYM2, TENT5A, ATXN7L2, SLC29A1, CD200R1L, NIF3L1, SGTA, ACTR5, HINFP, FABP12, AANAT, FLT3, UBXN1,
SYT13, H2AZ1, IDS, HAUS1, TMEM68, ZNF816, CKS2, C11orf71, ALAS1, GDAP1, H2BC14, AP3B1, FNIP1, SLC22A10, GIMAP8, TMEM82, STAMBP, OR4E2, RTN3, IPO11, PIGC, DNAJC16, MAMSTR, C22orf46P, CEP70,
CPLANE2, PIGL, OPN1LW, PLXNA4, PTH1R, ZNF304, SAMTOR, CLCC1, REXO5, MKRN2, DCLRE1C, STX7, SLC16A6, TMBIM6, CSNK1G3, MTCL1, OR14A16, ATCAY, CHURC1-FNTB, ZFP36L2, MPHOSPH6, ZNF544, C11orf97, GUSB, TERF2IP,
PSMD11, TUBG2, THYN1, ST6GALNAC6, EIF2B4, IFT52, NFE2L2, ZBTB47, SMIM8, ZNF28, PTPN7, AMFR, GSPT1, UFSP2, KLHDC3, SZT2, FANCL, LIG1, CCDC87, PLP2, RILPL2, TBC1D16, LRRC58, PUS1, HSH2D,
PAOX, TUBGCP4, SNRPE, PMPCA, LHX3, FDXR, GOLGA7, NLN, RGL3, ZNF34, FCAMR, SLC25A17, NOA1, MED20, RUNX2, LGALS3, TEDC2, PANX1, UCN3, BCL2L1, PHKA1, RIBC2, UQCC4, SIL1, SS18,
GOLPH3, KRTDAP, MAMDC4, GFPT1, CYP4F22, GPR137, SLIRP, RTTN, PRR5-ARHGAP8, TMED4, KRIT1, PCNA, POC1B-GALNT4, FAM217B, PTGES2, FIS1, JTB, SYVN1, ZSWIM6, KAT6A, L3HYPDH, RAP1A, RRAS, KIAA1671, SHPK,
CYB5A, TIGD1, PRR11, HTR7, MPDU1, POLR1A, CD177, PPIL3, PHB2, INTS5, SIRT5, RYK, DIPK2A, ASPSCR1, INPP5E, TXN, C5orf34, USP54, TRMO, SERBP1, BTNL8, ZFYVE26, ZNRF3, DRAM2, RAB28,
TRAPPC11, H2AC14, TRIM25, SPAG5, GIPR, ALDH16A1, HHEX, RASA1, C19orf18, SDCBP2, DEFA5, ALDH1A2, GPC2, EXD1, ANGPT4, SLC26A11, EIF2B2, GALK2, CUL7, S100A11, TGFBRAP1, ABCB8, WDR4, SFR1, WDR62,
ZNF449, HTRA1, GARIN6, ZNF321P, ZNF625, VPS4B, RCC1, SMPD3, GDAP2, PDF, CCDC3, RFT1, RALY, DNA2, ARMC6, MTRF1, HOOK3, TADA3, NDUFS1, BICDL2, MAP3K15, ABCA8, CEACAM16, CCDC137, MTX1,
CFAP57, NFIL3, ZNF616, NAF1, C2orf42, MITD1, TSLIG3C, EFR3A, CA11, ZNF346, CBL, MED13, LY86, RNF139, KRR1, XPR1, CCT4, EIF4G2, TMEM223, EIF4G3, UNC50, CFAP210, POLH, PARP3, CHEK2,
FBXL9P, COLGALT1, CLDN20, FAM32A, GRAMD2B, PXT1, PLCG1, ANKHD1-EIF4EBP3, PPP2R5A, MGAT5, GJA3, SBK1, SEC22A, ZNF207, PSRC1, LY9, LNP1, CARD10, YAE1, GEMIN7, QRSL1, PTBP1, PLS1, ZC3H10, ZNF525,
LIPT1, NTF4, RILPL1, SNX8, BRK1, WASHC5, GRK4, BMP8B, GTF3C3, SEC14L5, ZNF543, ZMAT5, LRRIQ4, TFB1M, TMC8, NEUROD1, DNAJC5, EFHC1, NUP50, C6orf132, SNRPF, DLGAP3, CA1, CPS1, LAG3,
MRPS9, THAP9, HSPG2, NUPR1, LRRC41, DHX57, ZNF146, GOLGA8A, RBM11, DNAJB8, CNOT10, UBALD1, SLC19A4P, TMEM267, MTA3, CACTIN, KDM6A, TMEM35B, SYNGR4, MYPOP, SLC25A16, H2AX, CENPU, HOXC6, HMGN5,
STIL, ZCCHC2, CCDC28A, ZNF630, RPS3, RBCK1, C8orf48, SETD1A, COPS8, SLC1A5, RBM45, JMJD1C, HSPA14, GABPB2, DSG4, MAP2K4, AFDN, GOLGA3, GMDS, RAPGEFL1, CBX5, TPRG1L, ASPHD2, ANO6, HSD17B11,
ENPP1, B4GALT6, FGGY, LRCH4, ZNF382, LAPTM4A, MFAP5, NUP153, SP8, MMP17, UBE3B, SFXN2, NAE1, RITA1, WDR44, VAMP8, SLC9B1, RARS2, YBX2, WDTC1, DCTD, ARRDC3, RPL28, OR1J2, PPP1CA,
GNB5, SNRNP70, C1orf52, CHUK, DDA1, TMEM59, USP51, CDC25C, BSN, OR2T10, CST9, PTBP2, LRRC28, POMK, TIMM8B, UCHL3, RIMS1, EBI3, NFYB, HS1BP3, KIF1B, RAMAC, B4GAT1, COMMD6, TZMP1,
NOP16, CMC1, IFT80, ZNF724, MCM2, SENP5, SPC24, PSMA7, ORAI1, DMRT3, RPL17, DNAH10, PIK3C2A, SLC25A19, KIF15, PAQR4, AGFG1, SELPLG, ITPKC, EIPR1, PLA2G12B, ARID5B, FZR1, IMPA2, EPN1,
CETN3, SLC66A2, CPSF3, RFXANK, SARS1, COQ9, ZSWIM9, MVK, DDX19B, EIF3B, RPL13, ADAM22, MBLAC2, MTIF3, HHIP, DGKQ, CCDC51, EXT1, DROSHA, GPR176, PLK3, TUSC2, XPO4, ADAMTS19, STIM1,
BNIP3, FLCN, MIXL1, EMC7, SCLY, KLHL2, ARL14EPL, DENND2C, DOLK, DDB2, TMEM256-PLSCR3, HMGCS1, NT5C3B, C22orf39, NME9, BRD3OS, ETV3, EBPL, PELO, RAC3, GPRC5B, MAPRE2, FCHO2, MRPL10, RAB33B,
PLA2G1B, VPS37A, ST3GAL4, HECW2, CDC27, ATP13A2, MCM5, DOCK8, GPR150, LPCAT1, CEP85L, FAM111B, ILDR1, KATNAL2, GPR15LG, PSMD1, SMYD5, TMEM71, CREBZF, BIRC6, MET, CEP85, YIPF5, GLIS1, RPS5,
SNX32, KBTBD7, KRT18, RBM3, IFI6, SLC11A1, NUFIP2, SLC10A2, NECTIN2, CDC20B, EIF4B, FTH1, IFIH1, TPSG1, USP15, CEP68, EXD2, PAFAH2, NOLC1, P3H1, ZNF671, TIFA, ATF7IP2, B3GALNT2, CCDC102B,
TBL2, RIMS2, PRDM1, GRPEL2, TRIP4, RAB29, ZBTB34, APTX, NPB, KRTAP10-1, ZGRF1, SH2D3C, EOGT, LIMK2, CFAP58, PLA2G2D, RBMX2, CNGA4, PLEKHF1, CFAP298-TCP10L, AKAP8, STXBP2, TCHH, DNAJC25-GNG10, TAF5L,
PID1, TMEM218, RNPC3, SLC25A5, ZNF541, BTBD9, ZMYND12, PRPF3, EDIL3, GPAA1, DISP3, ABCG5, CCDC196, THSD7B, ZNF813, CRLF3, STX1A, ALMS1, EPS8, NBL1, TRAPPC4, NKTR, TTC9C, INTS8, DNAJB1,
MALT1, SUPT20H, TBC1D22A, LYN, PLCG2, RNF187, HS3ST5, JPH1, MBD2, KCMF1, TSLIG3A, CRTC2, NBPF3, AK2, AFF1, ZNF830, E2F8, CMC2, TNNI3K, RNF43, OR5B2, DRAM1, TUBA1C, SCAMP4, SNX4,
EXOSC9, BLTP1, ZFAT, PTCD1, RWDD4, TNKS, ANTXRL, ERN1, OR1I1, POLR3H, TRIM41, RAB5C, ATP6AP1, POP7, PEG10, SOCS5, PROS1, TOMM22, CD99L2, LAMTOR1, PHC3, MRPS31, ISM2, MAML2, RNF138,
RCOR2, KRT10, RALBP1, RPL23, ANXA7, EFHD2, BBS7, PIKFYVE, NGDN, KDM7A, FAM171A1, ZCCHC8, DUSP23, MTCH1, INSL6, PHTF1, AMER3, ODR4, SHANK1, COL8A2, UCP2, EFTUD2, CFDP1, HAUS4, GABPB1,
MED1, PABIR1, DPH6, PIBF1, PDHA1, TAAR8, BMP7, PTGIR, WASHC4, DNMT3L, PDLIM1, FEM1B, C4orf46, RAB3A, ZNF142, CLTA, PSIP1, TPX2, ERMN, RMC1, NUTM1, UPK3A, UGT3A2, GTPBP3, RPS15,
NRN1L, TOPBP1, RBMXL1, CASP9, MRPL20, LAS1L, ZNF236, YPEL5, PRRT3, PLPBP, TFAP2E, RPAP2, THEM6, ANKRD66, SENP7, TMEM45A, G6PD, C12orf43, FAABTP, PTGIS, GGA1, PIWIL4, ANKRD26, MCAT, LARS1,
ZNF263, GDE1, COX20, PCYOX1L, SARNP, FSD1, SMAD2, EEF1E1-BLOC1S5, EXOC8, CCNB2, ZNF547, TMEM106A, SCAF11, OTUD4, DDX21, FANCD2, WDR59, NCBP1, TIPRL, ABL2, PCDHGA6, IGLV4-69, GJA5, UBE2E1, EPB41L5,
PEX2, NOL8, TTC9, SPAG9, DPY30, TTC38, RAB23, COPG2, TNFRSF18, PKN2, GBF1, SAXO1, MYCBPAP, SYK, SLC7A7, PTGDR2, CUL9, ZSCAN32, IRX5, ZNF138, FBXO48, CPN2, PRICKLE4, CSAD, GSKIP,
FKBP1B, SMUG1, MORN1, NFYA, ATXN2, NEK3, PTCD2, CTU2, SYDE2, IFT172, MRPS18A, AUTS2, RBL1, EDEM1, MED21, NDFIP1, ZNF783, TUBA4A, HCK, PGM2, SON, KANK2, TTLL13, LHPP, NEXN,
CCDC97, IPO13, MED6, KPNA6, WDR5B, AFTPH, UPP2, RTCA, HARS2, NCBP2AS2, UBR5, TEX36, NDUFA12, SLITRK5, ETNK1, ZNF69, MIB1, SRRM2, PITRM1, BRI3, SLC45A3, CFAP97, MEMO1, LRFN2, ZKSCAN1,
TFB2M, NCAPH, ITGB1, COX10, DOCK9, TM9SF2, QDPR, SSB, SPSB2, TDRD3, BPTF, PTTG1, CARD19, ERP44, SDHAF2, RAB6A, SMG9, SYMPK, H2AC21, ACAD10, ALPP, PCDHGA1, ARHGAP28, COX16, RBPJL,
LRRC20, WNT5A, KCNMA1, STX1B, DRC9, TUT7, SFTPD, SLC17A7, NTPCR, PNPLA7, OTUD5, NDUFA11, SYNCRIP, HAMP, ZNF615, EDF1, UBL5, ZNF571, AMD1, PROSER3, C18orf54, SYS1-DBNDD2, RNF20, NUDCD3, ALDH1L2,
ZNF384, MKKS, ATP13A4, ID1, CD2BP2, CST9L, ZNF823, SRP9, SLC17A6, TUBGCP6, ATPAF2, BUB1, ZNF432, NSUN5, RRAGB, KNTC1, SLC35D4, PIN1, INPP5F, SHC4, METTL5, AADACL3, HERPUD2, GCSH, KIAA0586,
TRPM7, GINS3, ZNF329, KPNB1, AP4E1, AASS, CNOT2, GPR87, RRM1, PCLAF, PARP11, RHBDD3, TAX1BP3, PIEZO1, BEND6, SLC35E3, C11orf98, FKBP2, COQ4, ZNF510, MAP1A, ARMC9, MAPK8IP2, HNRNPD, SCAF1,
BCL3, FKBP15, FLACC1, MTDH, PAAF1, PI4K2B, AFG1L, MASP2, TOB2, MMP24OS, ARMC10, NUP188, PAF1, AGPAT3, ADO, FBXO30, ZDHHC21, C3orf70, BZW2, GYS1, TTLL7, SCEL, AAR2, CTPS1, TDRD7,
DHX15, CAPN7, WDR19, AP1S3, TRAPPC2, WFDC5, CCNJL, FLRT3, CCDC134, CCDC92, ALKBH6, MED31, ZNF77, DNM1L, NKAPD1, SHC2, FOLR3, SH3BGR, TUBA1B, MADCAM1, TERF1, RPS13, SLC44A1, ZNF589, OPN1SW,
MICAL1, SEC23IP, PLD3, COX18, PAG1, UBE2D3, SCD, PGP, H3C1, TPP2, TBC1D32, MXI1, METTL13, PNMA8C, KCNK12, NT5C, TP53BP1, TNFSF11, NDUFAB1, PRSS51, THOC1, TSC22D1, CCND3, IMP3, ZNF71,
DTWD1, POLR2M, SLC35B2, SUMO1, SEC61B, MVD, PDCD4, TMEM130, TYW1B, SAP130, FBXO10, HDAC4, MGAM, SDHC, RFC2, CCNYL1, DPP8, CLDN3, CNP, MTCH2, ZNF189, OR9A4, ITGAV, ZNF517, RELL2,
MAFF, ARHGEF38, ABHD6, SMIM7, CCDC27, NEK8, ZNF132, CLDN16, ZNF581, NLK, ZDHHC6, CCDC43, CDKN2D, CCDC61, PDE5A, TAF3, RALGAPB, PARS2, ANKRD23, MKS1, SIT1, LOC114841037, DPAGT1, PRCD, FAM151B,
MCM10, POLR1D, VPS13A, GLT8D1, MS4A13, ELL, TPR, DHX34, CHD1, HTT, CMPK1, SMAD5, DCUN1D3, LCP1, CTBS, TTI1, ANKRD46, TSPAN13, CD248, GNMT, URI1, NASP, GCLM, NBR1, ARHGEF12,
ERBB2, CHML, EVI5L, PRKN, TRMT61B, FMO5, SOX7, TRIT1, MON1B, TRIM52, TXNL1, RPL18A, GMFG, HDAC5, SPATA1, SLC2A8, SPRR1B, FBXL13, SLC25A3, NDC80, MORC3, SLC20A2, TRUB2, SMCR8, CEP43,
HADHA, IQGAP3, ZNF529, RB1, NUDCD2, LEPR, NXPH1, MLH1, CPLANE1, FSTL5, CCT7, CRYBB3, MAGEE1, ZFYVE1, TNN, TCF23, MDM4, REXO2, LCORL, TEF, TCTN1, PPIG, ALKBH3, TBP, MPHOSPH10,
ADAM28, VDAC2, ISCA2, GRID2IP, HIBCH, C19orf47, KBTBD8, MIA, DAO, SF3B2, SPAG8, SNX13, PLCL1, POLDIP2, NT5M, SRRD, FAM117B, TTC1, MSH4, TMED9, GLO1, CAB39L, BIN2, SFPQ, PIK3IP1,
CYTH2, C22orf23, TIMM44, POMT2, SF3B4, FYTTD1, DRC10, COP1, ITCH, RHOQ, CDK3, MCUB, SLC25A14, RPLP1, TRAPPC5, DPRX, DYNC2I2, ACP2, MDH1B, TPMT, OTOA, NUMA1, GNAI3, HNRNPR, IGKV5-2,
LARP4B, GUK1, MORN5, RNASET2, GZF1, SAMHD1, TRMT61A, PLPP1, PTGES3L, FKTN, HIGD1A, KLRG1, IFT20, GRK3, HOXD12, PIN4, CLEC4D, LRSAM1, TEX2, ATG4C, AGTPBP1, NDUFB2, LZIC, LDAH, CARTPT,
LOC112694756, RMND1, RCAN3, BTF3L4, NYAP1, DCAF16, GTF3C1, TTC14, ZNF197, TOP3B, UCK1, NUDT1, TENM2, SYNGR2, DNAJC5G, SPTLC2, ZNF526, PDZD8, TXNL4A, SGSM3, STK24, PRORP, AHI1, SPDYC, MAP3K12,
RAB3D, EPS8L2, HOXA6, KIF13A, TPI1, CHRM1, ZNF16, ERLIN2, PLCH1, IGSF10, IGF2BP2, SERPINB8, FDFT1, TMEM273, AJM1, NECAP2, ARHGDIA, KDM5A, TSC22D4, MRM2, KXD1, CCDC22, BORCS7, TRIM29, WASF1,
CIAO2A, MROH5, FBH1, SLC43A1, EHHADH, ZNF681, SCGB1D4, FANCB, POPDC1, SCN4A, CALN1, BICDL1, TTC4, FASTKD2, GOPC, RC3H1, UNC45A, C3orf52, DKC1, DIAPH3, CXorf38, PPARGC1B, CBLL1, NLRP3, TLE7,
TLR2, KLK4, TSG101, SOX5, VPS33A, RBM15B, STXBP5, CD1E, PMS2, PHOSPHO2, ZNF501, SLC5A5, DNLZ, PRPF40A, IKZF1, DNAJC8, TCP11L1, MYO5A, PAAT, SKA3, LCOR, PPFIA3, CTU1, KRAS, NDUFB3,
NTRK1, DGCR6L, NOD2, TRIM44, RPS11, H6PD, ABRAXAS2, TRMT13, TTC3, MEP1B, ATXN7L3, ADAMTS16, C6orf141, NOL9, PNRC1, CRAMP1, OCEL1, CKLF, FKBP10, PHKB, MMADHC, MLLT11, PPP1R12A, NEDD4L, UBB,
ERLEC1, RAB2B, MAGI1, FUT6, TMPRSS3, SVBP, OTUD1, MYO1H, EBF4, FBL, FOXP2, CLTB, DHDH, TMEM168, NFKBID, TAF1B, NOL7, HAT1, CASS4, SMCO3, KANSL1L, OGFOD1, PIGH, SHLD3, BTAF1,
FABP6, SPMIP9, TMEM80, PMVK, TCTN3, DDX6, DMXL2, MASTL, BORCS8, ESCO1, H2BC4, MRPS35, SLU7, YARS1, TBC1D5, AGPAT5, IGLV2-8, RPS6KA5, FAM178B, MSH6, PIK3C3, TREH, MAP7D2, GOSR1, C19orf12,
ZBTB49, RBM17, SPRING, FERRY3, RNF122, PLVAP, KPNA5, ARL5A, PRKCQ, ABCB10, PRAG1, TXLNG, SPIC, CARNMT1, TGS1, INSM2, ACACB, GCC1, SIPA1L1, TMEM183A, RNF225, SPATA31H1, ZNF668, TTC33, CHLSN,
MTF1, TSHZ2, PIGG, PDE6D, SLC39A4, PTK2B, RPS24, DARS2, SARAF, CENPS, TRAV7, RBM14, SFXN4, AFG2A, ESPNL, ARHGEF18, CASP12, SAAL1, CCN3, GUCA2A, HPS3, LIN54, SLC36A3, GHDC, CELF6,
ECE2, SLC35G6, SELENOF, APOBEC4, ZNF613, MYLK, IL23A, THEM4, VPS26B, CCDC167, THAP5, ARFGEF3, BAG4, MRPL30, CALHM3, ZFP82, ERFL, GTPBP4, IL40, KDM4A, PTER, ZNF680, TRIM4, APAF1, SZRD1,
BORA, NRARP, DNAAF11, RAB1A, ETV5, IKZF5, NETO2, RASL10B, CACUL1, RELA, RNF26, RNF2, GMEB2, VSIR, SPICE1, CGGBP1, JUND, TTC34, PSMD3, UQCC6, ALYREF, POLA1, KHDRBS2, DUXA, CYP11B1,
CACNG7, ZSWIM1, CELSR3, TFRC, CLN3, FUT2, ATAD5, TRAPPC12, ZNF524, GINS1, UBXN6, CDC73, BBS12, ZC3H12D, TRAV40, RAD51C, ARMH4, PLK2, KIAA1958, SLC16A10, MRPL3, ILF2, INSIG1, DNAJA1, NAA30,
CHMP2B, ANKRD7, RBM10, DISP2, RAVER1, LETMD1, CPEB2, ANKRD11, SLC41A2, INVS, CFAP53, RNF168, TRAK2, KASH5, HNRNPK, LCMT1, UTP23, VRK3, PRR34, COX8A, ADI1, GANAB, NAT10, SECISBP2, BNIP3L,
CWF19L1, SETX, AKAP10, SYTL1, NUDT4B, LLGL1, RFX2, TEN1, PDE4A, SSU72, MAGI2, IGLV6-57, MED9, THOP1, CHSY3, CCDC93, NEDD8-MDP1, ARIH2, UVRAG, TRIM66, ZNF419, NDRG3, ANKRD10, AQP3, PDXP,
SMARCA4, ACBD3, ARPC1A, USP28, TAL2, OR1N2, CAPN12, WAS, CPNE1, RBM44, SERTAD1, SEM1, DEDD2, ASH2L, RBBP4, STK10, LRRC36, PRMT5, TMEM232, TOLLIP, RRP12, SDHA, OMA1, COG2, RGS9,
SMIM24, FAM227A, MDM2, ARHGAP31, SNAP23, RUNX1T1, ARL8A, SCYL3, RESF1, SPIB, GEMIN8, SNX18, CYBC1, SPRED1, ATF7, NUBPL, ITGA1, UBE2N, IMPDH2, TMEM219, GNA13, ADAM11, MARCHF6, MTNAP1, SEC11C,
TROAP, RPL24, LRRC40, HNRNPDL, RPS10-NUDT3, COX17, MORN4, ZNF766, SRRM3, FBXO16, RXFP1, CTH, PLEKHG2, C1QTNF2, CHMP4B, SCGB1D1, LAX1, SUB1, ZNF784, HEATR5B, ZNF573, SLC40A1, HYCC1, MAPK1, MRPL27,
GRK5, DNMT3B, BCAT1, BICRAL, TECPR1, TRAJ31, CFAP144, IL6ST, STARD5, RSPH3, MAVS, HLCS, CCDC181, NOP14, IFRD1, C2CD2L, ARHGAP26, POFUT2, PARP8, SAR1A, CACNA2D1, SOWAHC, SRFBP1, DRG1, YPEL4,
DCXR, FRAT2, CDYL2, AP4M1, COX6A1, ARPP21, MROH1, AKAP12, ZNF669, AP1S1, TAPBPL, CCP110, ZNF250, LIMK1, ZBTB14, ACOX1, GSS, EIF5A2, ERMAP, FBXO15, ABHD14A-ACY1, IKBIP, RTL8C, DHRS13, ACOXL,
TATDN3, DNTTIP1, CFAP418, NSA2, MGAT2, ADCK5, PEPD, CLCA2, LCE2A, ZNF790, CATSPERG, RBM12, PPP3CB, UPRT, FCRLA, CMC4, SLC25A42, TCP1, OR4X1, ZNF18, RNF4, SWT1, NPM2, PAFAH1B2, SIK3,
PROZ, ZNF117, PNPLA3, H2BC5, BTG4, FBXW9, VPS35L, TMEM127, C20orf173, FARS2, TSHZ1, CARF, GSTA4, C6orf62, SDHAF1, PPRC1, ELOVL4, USP4, FBXO11, ZFP14, RBM18, DAPP1, RPS3A, WBP1L, AP5M1,
LENEP, IGLV5-52, KMT5B, ARPC5, OSBPL6, ZNF624, CENPE, ZNF793, ZNF134, MRPL19, NDST4, ZNF160, SNX1, RPL21, TLE4, ZNF785, HIPK1, ENTPD3, SAYSD1, CDC42SE1, LIMD1, UGGT2, IFT122, SULT1A2, DPM1,
NARS1, ARPC3, HACD2, GALNT4, FAAP24, CEP128, STX8, BCAT2, GPR55, TMEM258, ADGRE1, FAM8A1, RXYLT1, INTS15, SLC1A6, PDE12, CD80, AKAP1, ZDBF2, IDO1, MSMO1, MRC1, OR52E4, YJU2, DZIP3,
FNDC8, TUT4, PDCD10, HSPA4, AARS2, PEMT, OR5B21, ZNF287, NPFF, NDUFB10, MPRIP, DRC2, ANAPC10, DSCC1, ACOT4, ZNF764, CP, ZNF502, ANKHD1, AEN, POLR3K, SEZ6L2, ALG8, CYTH1, AARS1,
PFN1, PARK7, EIF2B3, TRAP1, GPX1, DNAJB11, KLRF2, PNKD, SEPTIN2, IGLV3-19, DESI1, FGF14, TMCO1, MRPL50, ATRIP, RAD54L2, TMEM98, SEPTIN4, PTAFR, PEX1, KNL1, PFDN1, CEP83, ZNF84, NAA35,
BOLA1, XPO7, SQSTM1, NDUFA9, MAPKAPK5, CENPBD1P, LRP2BP, SMYD2, HACL2, NOP9, PDHB, MREG, MTG1, LCA5L, VCPKMT, FCHSD2, ZC3H11A, TGFB3, PTGS2, ORMDL3, GINS4, PRADC1, MAPK6, CPNE3, UBE4A,
MCEMP1, EFCAB11, EIF4EBP2, CCDC62, NOVA1, GATC, VMA12, SLC35G2, IGLJ3, KLHL27, CLEC4M, MBOAT2, TIA1, TSSC4, ADNP2, IRGM, MAP9, HNRNPF, GFRA3, PPP2R3C, TPST1, ZXDC, ABAT, APPBP2, HEBP1,
PET117, MCU, SHKBP1, SUDS3, TRPC4AP, ZSCAN22, ELP6, IL24, USE1, SGF29, C19orf44, AJUBA, LRRD1, TMED6, CYP3A43, CRY1, H2BC17, CHERP, CCDC28A-AS1, ACTG2, LPAR1, TSC22D2, HCCS, P4HTM, DEFB128,
ZNF843, SOHLH2, TRIM35, DIP2B, BLOC1S5, TRAJ32, CFAP276, ARNT, DCP1A, ATP2B1, ABHD12, GPR139, CAMTA1, RIOK2, USP53, ERH, ECSIT, GPRASP3, ACE, ATAD3A, GK5, CFAP263, RGS10, RPE, EHMT1,
C8orf76, ADAM17, PARL, FOXA2, KCNQ5, ZNF568, NCEH1, PABPC1, ATR, TMEM64, TMEM8B, MERTK, ATMIN, IGF2R, WDFY4, ALKBH8, SUV39H1, SPACA1, MARCHF5, SF3A2, ULBP1, STK11IP, ALDH3A2, PPP2R3A, GATAD1,
QRFPR, TDRD1, PIK3R2, SMG7, MED18, SUCLA2, XKR4, CENPQ, SNURF, C8orf74, ZNF695, KTI12, MAD2L1, TAF8, CES2, PPM1H, NLGN1, RPL11, TCAIM, U2AF2, TLCD3B, TCFL5, FBXL5, COX11, EME1,
ACSBG2, TBC1D22B, KIF6, IRAK1, MRPL49, RBBP7, LCN12, ZCCHC9, EIF2AK1, SPPL3, FSIP1, KAT14, PLRG1, FBP2, INO80, UBA6, GOLGA2, TRNT1, SCN10A, RNF220, ACO2, RBM4B, ABCF2, SLC25A40, CFAP410,
HDHD3, ACTR3, FAM156A, NOC4L, IRAK4, UBTD2, RAB42, STK32C, TDRD6, ZNF548, CASKIN2, SGPP1, CXorf58, ZNF320, ADCK2, HERC4, MSGN1, ZC3H15, ZNF79, TNIP1, OPN5, YBEY, GLB1L, TMEM44, DENR,
JRKL, AZI2, CSTB, COX5A, SLC25A25, SECISBP2L, CBFA2T2, ZNF354A, SYNJ2BP-COX16, CAB39, TMTC3, ERBIN, PDCL3, PARPBP, RNF38, RPL26L1, UBE2Z, UBE2Q1, RAC1, AVIL, H2AC11, PRKACB, BEND3, CPAP, MED30,
AURKA, MCMBP, FPGT, MYO9B, SURF4, ABCA2, EBAG9, SQLE, TET3, ZNF880, IQSEC2, TFIP11, OLFM2, IGF1, DKK4, HNRNPH2, WDR20, FBXL12, NUP37, TCEANC, DENND5A, TMEM205, RSBN1, RPL3L, STX4,
C21orf58, CEP112, GCAT, CRYGB, CTNNBIP1, PERCC1, PSMA1, NAGA, CHMP1B, SNX14, DEDD, RPS6KA3, ILDR2, MTG2, HACD1, GNPTAB, VPS72, PDIA4, TRMT112, GABARAPL1, ZCCHC7, MVB12B, ADIPOR2, GIMAP5, MAN1A1,
LAMP1, RAD54B, ADD1, TBX10, SLFN5, ZNF621, TRIM68, NSD3, AXDND1, SP110, ZNF551, ZNF862, SLX4, MYOM3, WDR47, TMEM176B, C1orf53, S1PR1, LINC03042, SERINC3, PDCD1LG2, ISOC1, FLVCR1, CKAP2, RIF1,
PHTF2, RBM39, GNG3, IFT74, E2F7, HNRNPC, BRIP1, TOMM40, SNX17, MDK, RPL17-C18orf32, CNOT9, UNC13A, MED16, CENPM, RAB34, MBTPS1, MIA-RAB4B, RRP9, BLCAP, POGLUT3, CIBAR2, TSSK6, SCIMP, ARAP2,
CDK16, ITGAL, PARD3, DLST, IARS1, CCL28, MAOA, PRLH, UTP3, BBIP1, KRT80, SPMIP4, RAD54L, HACE1, H2BC11, ELK4, CYCS, VWA3B, EMC2, VMAC, TMEM185A, INAFM1, PELP1, TBR1, MSANTD4,
ABCC5, ARMC7, ADGRG7, DUSP18, CASP8, KCNJ12, HAX1, GIN1, TMEM138, CNNM4, DNAAF19, PXMP4, DNAJC30, NCR2, LCE1F, ABCA12, TNS2, PYROXD1, BRD8, ADAP2, RNASE10, IGKC, C11orf65, ANKRD24, PKIG,
ATP5F1C, PRSS27, STMN3, SLC25A27, CXCR4, GAS2L1, TRAM1, PPIP5K2, MORC2, ZMYM5, NRTN, SLC16A13, REEP5, TOM1L1, PIM1, ABITRAM, TREM1, THAP2, ACAP2, OR10A5, EIF3K, ZNF580, ATXN7, NMD3, UBE2I,
SUCLG2, FAIM, CCDC86, OGA, AAMDC, RTF2, PDLIM5, THADA, MAP2K2, SPOUT1, UTP6, TBC1D29P, OVCH1, CKS1B, MTERF2, CLEC16A, UQCRH, HMBOX1, RHEB, KATNBL1, TASOR, MYDGF, NSUN6, SLC25A32, MRPL41,
MAPK9, PIGO, GCFC2, PNMA1, UBE3A, NCOR2, UAP1, DNAAF1, FECH, SLFN13, SIGLEC10, TAF5, TRUB1, IL12RB1, ENTPD7, ZNF781, ANAPC11, PDPK1, GNPNAT1, UBA1, TRIM46, RUVBL2, SPATA4, CBX3, BNIP2,
MFSD8, CDC7, GLIPR1L2, HYKK, ANKRD13C-DT, ZNF687, GNB2, YTHDF2, CLTCL1, STPG4, ROCK1, EDRF1, GPA33, NFU1, TTLL11, SEC22B, TOP3A, POR, GPBP1L1, GNPTG, N4BP2L2, HSBP1, DCBLD2, SPATA21, STMN1,
MEI1, DNAJC10, LATS1, PINK1, RAB5A, RIPOR2, PRICKLE1, CDADC1, STRN3, OR4B1, MRPS16, SURF1, NFKBIB, PIGA, SPCS2, SLC67A2, LGALSL, GPR137C, ZIC2, UBE2G1, RLIM, SMC2, CHPF, BRMS1, LRRC57,
ITGB8, SNX11, STAT4, SNX3, PEDS1-UBE2V1, KMT5C, REEP1, RADIL, SOX12, ZNF540, POGK, IZUMO1R, PDCD2L, BCLAF1, DYNC2H1, SPAG4, SMAP1, VMA22, PRLR, PEX13, NPR1, PKHD1, ITPRIP, CDKL2, COMMD1,
LRP12, ARPC2, ZDHHC16, REXO4, TOMM7, RANBP10, CACHD1, ZNF511-PRAP1, CSKMT, AGBL3, RPL35A, RNF144A, RAB27B, HAND2, DZANK1, ASB18, ZNF70, DNAH6, SLC33A1, ATP8B2, KRTAP10-4, HESX1, NCAPG2, POLD4, CUEDC1,
SYNJ2BP, SSNA1, FAM24A, POMC, CDIN1, NEIL3, ARF3, BNIP5, EFCAB7, TAF13, KIF27, SLC25A35, TTLL12, PAPSS2, DBF4, SCN5A, LIPN, DLAT, TAOK2, KIF3A, FADD, RNMT, SLC25A12, ACAT1, SLC15A2,
VPS37D, DNAJC2, MAN2A1, POT1, LYSMD1, TJAP1, NDUFS6, PHAF1, INO80B-WBP1, LRIF1, DDX18, APC, TYW5, ZNF565, COG3, RNF222, FBXO4, LIG3, RIMS4, WDCP, TMEM242, SDC1, PRKCA, BTRC, EPG5,
PAN3, LCLAT1, BUD13, GCH1, SMAD6, ARL6IP6, NSL1, ZFTA, ODAD3, TRAJ49, PDSS2, ZBTB5, CLDN6, HAGHL, HSBP1L1, EXPH5, DNAJC11, SSX2IP, CIRSR, CCDC90B, SEMA3F, NPIPB2, CCDC25, ZNF101, SMG1,
EAF1, ZNF133, RFLNA, CDH1, TIMM21, VPS25, SPRYD7, MAGEH1, CCDC66, NARS2, YPEL2, CBFB, LSM5, HSD17B12, LOC730098, RCBTB1, RALA, ZNF567, ING1, ARID2, CCDC107, RSPH1, REXO1, DPP7, BIVM-ERCC5,
SLC2A1, KCNT2, ZCCHC12, MDH2, CIB2, PPWD1, CAMKMT, ALG2, PIH1D2, PAK5, KDELR2, HMMR, REL, SARS2, NOG, ZNRF1, RBSN, NRG2, ZNF749, HOXA4, AKIRIN2, ANGPTL6, LIPT2, WDR17, FAM171B,
ZNF550, RPL6, TMX1, SLC26A2, NTAQ1, SH2B1, ZDHHC17, THOC6, UBE2M, CCDC18, RPUSD2, ATP7A, ZNF12, BRAF, NME3, HAUS8, ZNF83, ZNF772, PPP1R27, PSMA2, C1RL, RINT1, SH3BGRL, NUP205, SETD5,
PHF12, DNASE1, NADSYN1, DACT3, HECTD1, STUM, RIOK3, ZCWPW2, ZNF439, STARD6, ITGB4, XPOT
